# CHOP-ATF3 complex

Organism: Macaca mulatta
Source: Gene Ontology annotations
Aspect: cellular component
Evidence codes: IBA biological aspect of ancestor; IEA electronic annotation

A heterodimeric protein complex that is composed of CHOP (C/EBP homology protein, GADD153) and ATF3 (activating transcription factor 3) subunits.

Genes annotated directly (2):
- ATF3 (activating transcription factor 3): part of, IEA
- DDIT3 (DNA damage inducible transcript 3): part of, IEA; IBA

Identifier: GO:1990622
Synonyms: ATF3-CHOP complex; CHOP-ATF3 heterodimer; CHOP-ATF3 heterodimeric complex; GADD153-ATF3 complex
Parent terms: is a transcription regulator complex; is a nuclear protein-containing complex
